GO term: regulation of type II interferon-mediated signaling pathway
Species: Canis lupus familiaris
Database: Gene Ontology annotations
Description: Any process that modulates the rate, frequency or extent of an interferon-gamma-mediated signaling pathway.
Identifier: GO:0060334
Synonyms: regulation of immune interferon signaling pathway; regulation of interferon-gamma-mediated signaling pathway; regulation of interferon-gamma-mediated signalling pathway
Parent terms: is a regulation of cytokine-mediated signaling pathway; is a regulation of response to type II interferon
Regulates: regulates type II interferon-mediated signaling pathway
Child terms with annotated genes: positive regulation of type II interferon-mediated signaling pathway (3); negative regulation of type II interferon-mediated signaling pathway (2)
Aspect: biological process
Evidence codes: IBA biological aspect of ancestor

Genes annotated directly (1):
- CDC37 (cell division cycle 37, HSP90 cochaperone): involved in, IBA

Further genes annotated to more specific terms (5):
OTOP1 PARP14 NLRC5 PARP9 TXK
